Pathway: E-cadherin signaling in the nascent adherens junction
Species: Mus musculus
Database: NCI-Nature Pathway Interaction Database, Enrichment Map gene sets
Note: members projected from human orthologs

Genes (34):
Abi1 Afdn Akt1 Ap1m1 Arf6 Ccnd1 Cdh1 Crk Ctnna1 Ctnnb1 Ctnnd1 Cttn Cyfip2 Dlg1 Iqgap1 Itgae Itgb7 Jup Klhl20 Nckap1 Nme1 Pik3ca Pik3r1 Pip5k1c Rac1
Rap1a Rap1b Rapgef1 Rhoa Src Tiam1 Tjp1 Vav2 Wasf2
